# dilated cardiomyopathy 1D

Organism: Rattus norvegicus
Source: Rat Genome Database disease ontology annotations
Evidence codes: ISO sequence orthology; ISS sequence or structural similarity

A dilated cardiomyopathy that has material basis in mutation in the TNNT2 gene on chromosome 1q32.

Genes annotated directly (3):
- Lmna (lamin A/C): ISO from ClinVar PMID:25741868
- Tnnt2 (troponin T2, cardiac type): ISO from CTD; ISO from OMIM; ISO from ClinVar PMID:10525521; 1 more
- Tsc2 (TSC complex subunit 2): ISO from ClinVar PMID:25741868

Identifier: DOID:0110426
Synonyms: CMD1D
Parent terms: is a autosomal dominant disease; is a dilated cardiomyopathy
